GO term: O-acetylhomoserine aminocarboxypropyltransferase activity
Species: Schizosaccharomyces pombe
Database: Gene Ontology annotations
Description: Catalysis of the reaction: O-acetyl-L-homoserine + methanethiol = L-methionine + acetate. Also reacts with other thiols and H2S, producing homocysteine or thioethers.
Identifier: GO:0003961
Synonyms: L-methionine anabolism, direct, from O-acetyl-L-homoserine; L-methionine biosynthetic process, direct, from O-acetyl-L-homoserine; L-methionine formation, direct, from O-acetyl-L-homoserine; L-methionine synthesis, direct, from O-acetyl-L-homoserine; methionine biosynthetic process, direct, from O-acetyl-L-homoserine; O-acetylhomoserine (thiol)-lyase activity
Parent terms: is a transferase activity, transferring alkyl or aryl (other than methyl) groups
Child terms with annotated genes: O-acetylhomoserine sulfhydrylase activity (1)
Aspect: molecular function
Evidence codes: EXP inferred from experiment; IEA electronic annotation

Genes annotated directly (1):
- met17 (homocysteine synthase Met17): enables, EXP PMID:11754480; EXP PMID:6526818; IEA
